Organism: Candida albicans SC5314
Source: Candida Genome Database phenotype annotations

Genes whose perturbation gives this phenotype (1):
- SDH1 (succinate dehydrogenase flavoprotein subunit): repressible, homozygous diploid, classical genetics, repression of SDH1 antagonizes the synergistic lethal effects of FLC and geldanamycin PMID:38718854

Phenotype: resistance to chemicals: abnormal (geldanamycin)
Parent terms: is a resistance to chemicals: abnormal
